Organism: Danio rerio
Source: Gene Ontology annotations
Aspect: biological process
Evidence codes: IEA electronic annotation; ISS sequence or structural similarity

Genes annotated directly (1):
- lsg1: involved in, ISS

Genes annotated directly: involved in, IEA (6):
- nup42 (nucleoporin 42)
- ipo13b (importin 13b)
- si:dkey-24l11.2 (si:dkey-24l11.2)
- lzts2a (leucine zipper, putative tumor suppressor 2a)
- lzts2b (leucine zipper, putative tumor suppressor 2b)
- ipo13a (importin 13a)

Further genes annotated to more specific terms (50):
- cchcr1 (coiled-coil alpha-helical rod protein 1)
- cse1l (chromosome segregation 1 like)
- ddx39aa (DExD-box helicase 39Aa)
- ddx39b (DExD-box helicase 39B)
- eif4ea (eukaryotic translation initiation factor 4ea)
- eif6 (eukaryotic translation initiation factor 6)
- eny2
- gle1
- iws1 (interacts with SUPT6H, CTD assembly factor 1)
- ltv1 (LTV1 ribosome biogenesis factor)
- mcm3ap (minichromosome maintenance complex component 3 associated protein)
- ncbp2
- nmd3
- npm1a (nucleophosmin 1a)
- npm1b (nucleophosmin 1b)
- nup107 (nucleoporin 107)
- nup133 (nucleoporin 133)
- nup153 (nucleoporin 153)
- nup188 (nucleoporin 188)
- nup214 (nucleoporin 214)
- nup85 (nucleoporin 85)
- nup88 (nucleoporin 88)
- nup93 (nucleoporin 93)
- nup98 (nucleoporin 98 and 96 precursor)
- nxf1a
- nxf1b
- nxt2
- pcid2 (PCI domain containing 2)
- poldip3 (polymerase (DNA-directed), delta interacting protein 3)
- pom121 (POM121 transmembrane nucleoporin)
- rae1
- ran (RAN, member RAS oncogene family)
- sdad1 (SDA1 domain containing 1)
- si:dkey-17o15.2 (si:dkey-17o15.2)
- strada (STE20 related adaptor alpha)
- thoc1 (THO complex 1)
- thoc2 (THO complex 2)
- thoc5 (THO complex 5)
- thoc6 (THO complex 6)
- thoc7 (THO complex 7)
- tpra
- tprb
- xpo1a (exportin 1 (CRM1 homolog, yeast) a)
- xpo1b (exportin 1 (CRM1 homolog, yeast) b)
- xpo4 (exportin 4)
- xpo5 (exportin 5)
- xpo6 (exportin 6)
- xpo7 (exportin 7)
- xpot
- zc3h11a (zinc finger CCCH-type containing 11A)

GO term: nuclear export
The directed movement of substances out of the nucleus.
Identifier: GO:0051168
Synonyms: export from nucleus; nucleus export; substance nuclear export
Parent terms: is a nucleocytoplasmic transport
Child terms with annotated genes: ribosomal subunit export from nucleus (10); RNA export from nucleus (35); protein export from nucleus (11)
